Organism: Homo sapiens
Source: Probes & Drugs

Targets (6):
- FLT1 (fms related receptor tyrosine kinase 1): biochemical pActivity 7.81
- KDR (kinase insert domain receptor): biochemical pActivity 8.52
- MYLK3 (myosin light chain kinase 3): inhibitor; biochemical pActivity 5.84
- SLC2A10 (solute carrier family 2 member 10): inhibitor; biochemical pActivity 5.7
- TEK (TEK receptor tyrosine kinase): biochemical pActivity 8.7; cellular pActivity 8.2
- TTK (TTK protein kinase): inhibitor; biochemical pActivity 5.81

Compound: GW768505A (free base)
